Gene list: detrusor
Species: Homo sapiens
Database: Harmonizome dataset GeneRIF Biological Term Annotations
Description: The outer largely longitudinally arranged musculature of the bladder wall. (BRENDA Tissue and Enzyme Source Ontology, BTO_0001453)
Set type: biological term
Association: gene-biological term associations from literature-supported statements describing functions of genes
Measurement: association by literature curation

Genes (22):
CHRM3, CDH11, TRPV1, SCNN1B, KCNS3, SCNN1A, DEFA1, KCNJ8, GJA1, IL6R, ADM, P2RX2, ADRA1A, TIMP2, P2RX1, CHRM2, KCNB2, NGF, ADRA1B, TGFB1, SCNN1G, NOS3
